# positive regulation of spindle attachment to meiosis I kinetochore

Organism: Aspergillus nidulans FGSC A4
Source: Gene Ontology annotations
Aspect: biological process
Evidence codes: IEA electronic annotation

Any process that activates or increases the frequency, rate or extent of attachment of spindle microtubules to kinetochore involved in homologous chromosome segregation.

Genes annotated directly (1):
- ANIA_03450 (serine/threonine protein kinase CDC7): involved in, IEA

Identifier: GO:1904968
Synonyms: positive regulation of attachment of spindle microtubules to kinetochore involved in homologous chromosome segregation; positive regulation of attachment of spindle microtubules to kinetochore involved in meiosis I; positive regulation of monopolar attachment; positive regulation of sister kinetochore mono-orientation; up regulation of attachment of spindle microtubules to kinetochore involved in homologous chromosome segregation; up regulation of attachment of spindle microtubules to kinetochore involved in meiosis I
Parent terms: is a positive regulation of attachment of spindle microtubules to kinetochore; is a regulation of spindle attachment to meiosis I kinetochore; is a positive regulation of reproductive process
Regulates: positively regulates spindle attachment to meiosis I kinetochore
